fructose transmembrane transport
Sus scrofa, Gene Ontology annotations

The directed movement of fructose into, out of or within a cell, or between cells, by means of some agent such as a transporter or pore. Fructose exists in a open chain form or as a ring compound. D-fructose is the sweetest of the sugars and is found free in a large number of fruits and honey.

Identifier: GO:0015755
Parent terms: is a hexose transmembrane transport
Child terms with annotated genes: fructose import across plasma membrane (2)
Aspect: biological process
Evidence codes: IBA biological aspect of ancestor; IEA electronic annotation; ISS sequence or structural similarity

Genes annotated directly (2):
- SLC2A2 (solute carrier family 2 member 2): involved in, IEA; ISS
- SLC2A5 (solute carrier family 2 member 5): involved in, IEA; IBA

Genes annotated directly: involved in, IEA (4):
SLC2A7, SLC5A10, SLC2A9, SLC2A8

Shown not to apply (1):
- SLC2A3 (solute carrier family 2 member 3): involved in, ISS
